Organism: Homo sapiens
Source: DSigDB
Evidence: approved drug, PubChem bioassay activity

Targets (1):
- DRD1 (dopamine receptor D1): Potency 1.8356 uM

Compound: phenylephrine
